Transcription factor: SP100 (SP100 nuclear body protein)
Species: Homo sapiens
Database: ChEA3 tissue library, osteoblast
Content: genes co-expressed with the factor in samples of this tissue

Co-expressed genes (300):
RIGI, IFIT3, IFIT1, IFI35, HERC6, PLSCR1, PSMB8, AGBL5, DDX60, B2M, PSMB9, IFIT2, RSAD2, OAS1, TSEN34, CCL2, CHEK2, PSME1, SP110, CYFIP2, PNPT1, OASL, DTNB, USP18, PIH1D1,
IRF7, ISG15, DRG2, TNIP1, CXCL5, UBE2L6, GMPR2, PIM2, MTMR14, IFI44, SPRYD4, ETV4, NOSIP, VRK3, NTPCR, TRUB2, OAS2, GALK1, HERC5, FSD1, APOBEC3G, RPS3, PSME2, H1-0, OSER1,
CASP4, TMEM106C, ARRB2, INPP5D, SLAMF7, ATPAF2, PLAAT4, PRDX2, USF1, AIF1L, MX1, VPS33A, RPS6, WTAP, RPS6KA1, CADM4, UBD, WDR70, SHMT1, DDB2, REEP2, MRPS18B, RFX5, RPL7A, LCE1B,
RPS3A, FDXR, SLC15A3, F11R, UROD, TRIM69, IFNLR1, NUDT5, DNPEP, CUTA, B3GNT3, UCP2, MICB, CMPK2, EPSTI1, UBL7, CHMP5, PAAF1, ALDH16A1, XAB2, DTX3L, MX2, CXCL1, RPS10, TUSC2,
HACL1, MAF1, RNF5, UBB, VNN2, SPINT1, FCMR, CDKN2A, DHRS1, MRPL49, EEF1A1, CUEDC2, PSMB3, CIDEA, SLC50A1, LCE1F, SAMHD1, RPL35, RP11-467L13.5, TMSB10, NHLH2, FMNL1, EIF3G, CCNB1, GET3,
GSTZ1, MRPL38, FAM163A, LGALS1, COMMD4, CSTF1, MCAT, ZYG11A, IFIH1, RPL13, HSDL2, KLHDC3, HTRA2, MACROD1, AHCY, LPAR3, ZNF620, GRHPR, AC010970.2, BST2, FAM241B, SNRPB, RPL23AP42, ACSF2, GSTO1,
RPSA, MRM3, WDR54, ARRB1, CLDN5, HID1, ARHGAP18, SUPT4H1, IFI27, STOML2, RPL36, UCK1, RPS11, GPS1, MPP4, PADI3, UBE2S, BABAM1, IGBP1, TSPAN6, LAP3, TK1, PSMA6, RPS7, AURKA,
GSDMD, CDK5RAP1, TECR, ATP5MC2, EIF3D, RILP, DRG1, ATP5MF, RAB26, MRPL2, C14orf119, MRPS34, EXOSC2, CCT4, PIN1, TRAPPC2L, NEDD4L, DMBT1, UQCRC1, ACY1, NOD2, NDUFA9, GAPDH, TM7SF2, ELOVL7,
SH3BP1, IL1B, H1-10, OAZ2, NELFE, ECD, TOM1L1, CARHSP1, RPL35A, IDH3B, FBL, STXBP2, COX5B, NAXE, IRF9, POC1A, USP44, CDC20, MRPL45, ZFAND6, CHCHD2, RRAD, RPL9, GPSM3, ZNF581,
FUZ, POLR2J4, ABI3, IL11, HNRNPC, NIPSNAP1, MYO5C, RACK1, VAMP5, BUB3, BIRC5, NMRAL1, DNAJA2, ERGIC3, HSD17B7, ANKK1, TRIM21, DCTN3, AIP, EBI3, NUBP2, CDC25C, RAB38, CASR, RNASEH2A,
CEP76, BPNT1, SLC25A5, PARPBP, MIF, PLEKHB1, NFKBIE, ABCG1, NIF3L1, GPANK1, IMP3, CYBA, LLGL2, LSM4, RPS29, RPL18, FBXO22, RPS16, MRPL11, RPL8, RPL14, NDUFV1, CD82, HDAC3, GAMT,
GNB5, MRPL28, GLRX, CWF19L1, MTMR8, ECHS1, GPX1P1, HINFP, RBPMS2, MRPL22, RPA2, UTP18, CYP2S1, NDRG2, PFDN5, ING4, OTUB1, SMPDL3B, EIF4BP7, OAS3, SPATS2, DHPS, FXYD2, TSFM, PRKAB1
